VU0474530
Homo sapiens, Probes & Drugs

Targets (8):
- THRB (thyroid hormone receptor beta): biochemical pActivity 7.0
- LMNA (lamin A/C): biochemical pActivity 4.45
- KCNJ6 (potassium inwardly rectifying channel subfamily J member 6): cellular pActivity 5.96
- KCNJ3 (potassium inwardly rectifying channel subfamily J member 3): cellular pActivity 5.96
- POLB (DNA polymerase beta): biochemical pActivity 4.05
- RORC (RAR related orphan receptor C): biochemical pActivity 4.8
- ALDH1A1 (aldehyde dehydrogenase 1 family member A1): biochemical pActivity 4.6
- KCNJ5 (potassium inwardly rectifying channel subfamily J member 5): cellular pActivity 5.96
